Metastatic hepatocellular carcinoma
Homo sapiens, Enrichr library DisGeNET

Set type: genes associated with a disease
Resource: https://www.disgenet.org

Genes (16):
AFP, ALB, CCL15, CCR1, CD82, EZR, HSPB1, HSPB2, HSPB3, NOTCH1, PDGFRA, SNAI1, SPP1, STAT3, STK26, TGFB1
